microRNA set: GTF2A1
Species: Homo sapiens
Database: miEAA, NPInter precursor

microRNAs (1):
- hsa-mir-6807
